Organism: Mus musculus
Source: miEAA, miRWalk Pathways mature

microRNAs (10):
mmu-miR-103-3p mmu-miR-133a-3p mmu-miR-136-5p mmu-miR-17-5p mmu-miR-1a-3p mmu-miR-206-3p mmu-miR-24-3p mmu-miR-301b-3p mmu-miR-449a-5p mmu-miR-483-3p

microRNA set: WP150 DNA Replication
